# VC1(WBbt:0004621)

Organism: Caenorhabditis elegans
Source: WormEnrichr library Anatomic Associations WormBase 2018
Set type: genes associated with an anatomical structure

Genes (10):
lin-11, pag-3, coq-8, prkl-1, unc-17, cho-1, dsh-1, vab-7, cdh-3, vang-1
